# SMG1 complex

Organism: Homo sapiens
Source: HGNC gene groups

References: PMID:19417104.

Members (3):
- SMG8 (SMG8 nonsense mediated mRNA decay factor)
- SMG9 (SMG9 nonsense mediated mRNA decay factor)
- SMG1 (SMG1 nonsense mediated mRNA decay associated PI3K related kinase)

Identifier: HGNC group 1962
Parent terms: subgroup of SURF complex
